FAM161A (Homo sapiens): relations recorded in curated interaction databases

FAM161A interacts with AQP1 (IntAct/BioGRID) [PMID 32296183]; AXIN2 (IntAct/BioGRID) [PMID 32296183]; BACH2 (IntAct/BioGRID) [PMID 32296183]; BEGAIN (IntAct/BioGRID) [PMID 32296183]; BEND3 (IntAct/BioGRID) [PMID 25416956]; BEND5 (IntAct/BioGRID) [PMID 25416956]; BICD2 (IntAct/BioGRID) [PMID 32296183]; BRCA1 (BioGRID) [PMID 25184681]; BYSL (IntAct) [PMID 30886144]; CADPS (BioGRID) [PMID 25416956, 32296183]; CALCOCO1 (IntAct/BioGRID) [PMID 25416956]; CALCOCO2 (IntAct/BioGRID) [PMID 25416956, 32296183]; CAPZA2 (IntAct/BioGRID) [PMID 26496610]; CARD9 (IntAct/BioGRID) [PMID 25416956, 31515488, 32296183]; CBY2 (IntAct/BioGRID) [PMID 25416956, 27107012, 32296183]; CCDC102B (IntAct/BioGRID) [PMID 25416956, 32296183]; CCDC125 (IntAct/BioGRID) [PMID 32296183]; CCDC13 (IntAct/BioGRID) [PMID 32296183]; CCDC136 (IntAct/BioGRID) [PMID 25416956, 32296183]; CCDC185 (IntAct/BioGRID) [PMID 32296183]; CCDC33 (BioGRID) [PMID 25416956]; CCDC57 (IntAct/BioGRID) [PMID 25416956, 32296183]; CCDC88B (IntAct/BioGRID) [PMID 32296183]; CCNC (IntAct/BioGRID) [PMID 32296183]; CCNDBP1 (IntAct/BioGRID) [PMID 27107012, 32296183].
FAM161A interacts with CDR2 (IntAct/BioGRID) [PMID 25416956, 32296183]; CDR2L (IntAct/BioGRID) [PMID 32296183]; CEP44 (IntAct/BioGRID) [PMID 25416956]; CEP57L1 (IntAct/BioGRID) [PMID 25416956]; CEP63 (IntAct/BioGRID) [PMID 25416956, 32296183]; CEP70 (IntAct/BioGRID) [PMID 25416956, 32296183]; CEP72 (IntAct/BioGRID) [PMID 32296183]; CFAP418 (IntAct) [PMID 36233334]; CTNNA3 (IntAct/BioGRID) [PMID 32296183]; CTR9 (IntAct/BioGRID) [PMID 26496610]; DCTN1 (BioGRID) [PMID 34079125]; DHX32 (IntAct/BioGRID) [PMID 25416956, 27107012, 31515488, 32296183]; DOCK8 (IntAct/BioGRID) [PMID 25416956]; DVL2 (IntAct/BioGRID) [PMID 27107012]; EHMT2 (IntAct/BioGRID) [PMID 25416956]; EVI5 (IntAct/BioGRID) [PMID 32296183]; FAM9B (IntAct/BioGRID) [PMID 25416956]; FSD2 (IntAct/BioGRID) [PMID 25416956]; FTL (BioGRID) [PMID 33961781]; FXR1 (IntAct/BioGRID) [PMID 32296183]; GAS8 (IntAct/BioGRID) [PMID 32296183]; GH1 (BioGRID) [PMID 33961781]; GOLGA2 (IntAct/BioGRID) [PMID 27107012, 32296183]; GOLGA6L9 (IntAct/BioGRID) [PMID 32296183]; GPBP1 (IntAct/BioGRID) [PMID 32296183].
FAM161A interacts with GPRASP3 (IntAct/BioGRID) [PMID 32296183]; GRIPAP1 (IntAct/BioGRID) [PMID 32296183]; HDGFL3 (BioGRID) [PMID 33961781]; HEXIM2 (IntAct/BioGRID) [PMID 32296183]; HMBOX1 (IntAct/BioGRID) [PMID 25416956, 32296183]; HOOK1 (IntAct/BioGRID) [PMID 32296183]; HOOK2 (IntAct/BioGRID) [PMID 32296183]; IKZF1 (IntAct/BioGRID) [PMID 25416956]; INO80E (IntAct/BioGRID) [PMID 32296183]; JRK (IntAct/BioGRID) [PMID 32296183]; KANK2 (IntAct/BioGRID) [PMID 32296183]; KASH5 (IntAct/BioGRID) [PMID 25416956]; KAT5 (IntAct/BioGRID) [PMID 32296183]; KDM1A (IntAct/BioGRID) [PMID 32296183]; KIAA0753 (IntAct/BioGRID) [PMID 25416956]; KIAA1328 (IntAct/BioGRID) [PMID 32296183]; KIFC3 (IntAct/BioGRID) [PMID 30886144, 32296183]; KRTAP10-3 (BioGRID) [PMID 25416956]; KRTAP10-7 (IntAct/BioGRID) [PMID 25416956]; KRTAP10-8 (IntAct/BioGRID) [PMID 32296183]; KRTAP10-9 (IntAct/BioGRID) [PMID 25416956]; KRTAP2-3 (BioGRID) [PMID 32296183]; KRTAP2-4 (IntAct/BioGRID) [PMID 32296183]; KRTAP5-7 (IntAct/BioGRID) [PMID 32296183]; KRTAP5-9 (IntAct/BioGRID) [PMID 25416956, 32296183].
FAM161A interacts with LCA5 (BioGRID) [PMID 25018096]; LDOC1 (IntAct/BioGRID) [PMID 32296183]; LMNA (IntAct/BioGRID) [PMID 24623722, 32814053]; LURAP1L (IntAct/BioGRID) [PMID 32296183]; LZTS1 (IntAct/BioGRID) [PMID 32296183]; LZTS2 (IntAct/BioGRID) [PMID 25416956, 32296183]; MAGEA11 (IntAct/BioGRID) [PMID 32296183]; MAGEA9 (BioGRID) [PMID 33961781]; MAGEA9B (BioGRID) [PMID 33961781]; MAPRE3 (BioGRID) [PMID 34079125]; MCC (IntAct/BioGRID) [PMID 32296183]; MCM6 (IntAct/BioGRID) [PMID 25416956]; MDFI (IntAct/BioGRID) [PMID 25416956, 32296183]; MID2 (IntAct/BioGRID) [PMID 25416956, 32296183]; MIPOL1 (IntAct/BioGRID) [PMID 25416956, 32296183]; MKRN1 (IntAct/BioGRID) [PMID 32296183]; MTCL2 (IntAct/BioGRID) [PMID 32296183]; MTUS2 (IntAct/BioGRID) [PMID 25416956, 27107012, 32296183]; NECAB2 (IntAct/BioGRID) [PMID 25416956]; NINL (IntAct/BioGRID) [PMID 25416956]; NUTM1 (IntAct/BioGRID) [PMID 25416956, 32296183]; OSBPL3 (IntAct/BioGRID) [PMID 32296183]; PDE4DIP (IntAct/BioGRID) [PMID 25416956]; PHC2 (IntAct/BioGRID) [PMID 25416956]; PIBF1 (BioGRID) [PMID 32296183].
FAM161A interacts with PICK1 (IntAct/BioGRID) [PMID 32296183]; PLEKHG4 (IntAct/BioGRID) [PMID 32296183]; PNMA1 (IntAct/BioGRID) [PMID 32296183]; PNMA2 (IntAct/BioGRID) [PMID 25416956, 33961781]; POC1A (IntAct/BioGRID) [PMID 26638075]; POC1B (BioGRID) [PMID 25018096]; POC5 (IntAct/BioGRID) [PMID 25416956, 26638075, 29892012, 31515488, 32296183]; PPFIA1 (IntAct/BioGRID) [PMID 25416956, 29892012]; PPM1F (IntAct/BioGRID) [PMID 16169070]; PPP2R3C (IntAct/BioGRID) [PMID 32296183]; PRKAR1B (IntAct/BioGRID) [PMID 32296183]; PRKDC (IntAct/BioGRID) [PMID 30021884]; QARS1 (IntAct/BioGRID) [PMID 32296183]; REL (IntAct) [PMID 30886144]; RINT1 (IntAct/BioGRID) [PMID 25416956]; ROPN1 (IntAct/BioGRID) [PMID 32296183]; RUBCN (IntAct/BioGRID) [PMID 32296183]; RUNDC3A (IntAct/BioGRID) [PMID 25416956]; S100P (BioGRID) [PMID 33961781]; SCNM1 (IntAct/BioGRID) [PMID 32296183]; SMARCD1 (IntAct/BioGRID) [PMID 32296183]; SPICE1 (IntAct/BioGRID) [PMID 26638075]; SPRED1 (IntAct) [PMID 32814053]; SSX2IP (IntAct/BioGRID) [PMID 25416956, 27107012]; STX11 (IntAct/BioGRID) [PMID 25416956].
FAM161A interacts with SYCE1 (IntAct/BioGRID) [PMID 25416956]; TAX1BP1 (IntAct/BioGRID) [PMID 32296183]; TBC1D1 (IntAct/BioGRID) [PMID 32296183]; TFIP11 (IntAct/BioGRID) [PMID 25416956, 27107012, 31515488, 32296183]; TMCC2 (IntAct/BioGRID) [PMID 25416956]; TNIP1 (IntAct/BioGRID) [PMID 25416956, 32296183]; TNIP3 (IntAct/BioGRID) [PMID 32296183]; TRAF1 (IntAct/BioGRID) [PMID 25416956, 27107012]; TRAF2 (IntAct/BioGRID) [PMID 30886144, 32296183]; TRIB3 (IntAct/BioGRID) [PMID 32296183]; TRIM15 (IntAct/BioGRID) [PMID 25416956]; TRIM23 (IntAct) [PMID 30886144]; TRIM27 (IntAct/BioGRID) [PMID 32296183]; TRIM36 (BioGRID) [PMID 34079125]; TRIM37 (IntAct/BioGRID) [PMID 25416956]; TRIM41 (IntAct/BioGRID) [PMID 32296183]; TRIM54 (IntAct/BioGRID) [PMID 25416956, 32296183]; TRIM69 (IntAct/BioGRID) [PMID 32296183]; TSGA10 (IntAct/BioGRID) [PMID 25416956]; TXLNA (IntAct) [PMID 30886144]; TXLNB (IntAct/BioGRID) [PMID 25416956]; VIM (IntAct/BioGRID) [PMID 32296183]; VPS52 (IntAct/BioGRID) [PMID 30886144, 32296183]; ZBTB1 (IntAct/BioGRID) [PMID 25416956, 32296183]; ZBTB14 (IntAct/BioGRID) [PMID 25416956].
FAM161A interacts with ZBTB43 (IntAct/BioGRID) [PMID 25416956]; ZBTB8A (IntAct/BioGRID) [PMID 25416956, 32296183]; ZIM2 (IntAct/BioGRID) [PMID 32296183]; ZNF24 (IntAct/BioGRID) [PMID 32296183]; ZNF250 (IntAct/BioGRID) [PMID 32296183]; ZNF276 (IntAct/BioGRID) [PMID 32296183]; ZNF426 (IntAct/BioGRID) [PMID 32296183]; ZNF526 (IntAct/BioGRID) [PMID 32296183]; ZNF792 (IntAct/BioGRID) [PMID 32296183]; ZRANB1 (IntAct/BioGRID) [PMID 32296183]; ZSCAN12 (IntAct/BioGRID) [PMID 32296183].